Set: abnormal hippocampus granule cell layer
Species: Mus musculus (genes given as human orthologs)
Database: Harmonizome dataset MPO Gene-Phenotype Associations
Link: http://www.informatics.jax.org/searches/Phat.cgi?id=MP:0008285
Set type: phenotype
Association: gene-phenotype associations from phenotyping studies of knockout mice
Measurement: association by various assays depending on phenotype

Genes (7):
NEUROD1, RELN, AGT, ZBTB18, APC2, PSAP, CDK5R1
